Organism: Mus musculus
Source: miEAA, miRTarBase mature

microRNAs (1):
mmu-miR-7b-5p

microRNA set: Upf3a
